Organism: Drosophila melanogaster
Source: Alliance of Genome Resources disease annotations
Evidence codes: IEA electronic annotation

Associated genes (1):
- CG13018 (uncharacterized protein): implicated via orthology, IEA based on COA5 (Hsa)

Disease: mitochondrial complex IV deficiency nuclear type 9
A COX deficiency, infantile mitochondrial myopathy that has material basis in homozygous mutation in the COA5 gene on chromosome 2q11.
Identifier: DOID:0080359
Synonyms: CEMCOX3; fatal infantile cardioencephalomyopathy due to cytochrome c oxidase (COX) deficiency-3; fatal infantile cardioencephalomyopathy due to cytochrome c oxidase deficiency 3; MC4DN9
Parent terms: is a COX deficiency, infantile mitochondrial myopathy; is a autosomal recessive disease
